Organism: Homo sapiens
Source: Enrichr library Rummagene signatures
Set type: gene sets mined from supplementary tables of open-access papers
Resource: https://rummagene.com/

Labelled up (78):
- ACTB (actin beta)
- AK3 (adenylate kinase 3)
- AKAP12 (A-kinase anchoring protein 12)
- ARHGEF12 (Rho guanine nucleotide exchange factor 12)
- ASAP1 (ArfGAP with SH3 domain, ankyrin repeat and PH domain 1)
- BACH2 (BACH transcriptional regulator 2)
- BAG3 (BAG cochaperone 3)
- BCL6 (BCL6 transcription repressor)
- CAB39L (calcium binding protein 39 like)
- CAMK2D (calcium/calmodulin dependent protein kinase II delta)
- CLIC4 (CLIC family member 4)
- CLU (clusterin)
- CPEB4 (cytoplasmic polyadenylation element binding protein 4)
- CRIM1 (cysteine rich transmembrane BMP regulator 1)
- CRYAB (crystallin alpha B)
- DKK3 (dickkopf Wnt signaling pathway inhibitor 3)
- DNAJB1 (DnaJ heat shock protein family (Hsp40) member B1)
- DNM3 (dynamin 3)
- EEF2K (eukaryotic elongation factor 2 kinase)
- EGLN3 (egl-9 family hypoxia inducible factor 3)
- EPHX1 (epoxide hydrolase 1)
- ERBIN (erbb2 interacting protein)
- FAM107A (family with sequence similarity 107 member A)
- FNDC3B (fibronectin type III domain containing 3B)
- FYN (FYN proto-oncogene, Src family tyrosine kinase)
- HSP90AA1 (heat shock protein 90 alpha family class A member 1)
- HSP90AA4P (heat shock protein 90 alpha family class A member 4, pseudogene)
- HSP90AB1 (heat shock protein 90 alpha family class B member 1)
- HSP90AB3P (heat shock protein 90 alpha family class B member 3, pseudogene)
- HSPA1A (heat shock protein family A (Hsp70) member 1A)
- HSPA1B (heat shock protein family A (Hsp70) member 1B)
- HSPA4L (heat shock protein family A (Hsp70) member 4 like)
- HSPB1 (heat shock protein family B (small) member 1)
- HSPH1 (heat shock protein family H (Hsp110) member 1)
- IFRD1 (interferon related developmental regulator 1)
- IGF1R (insulin like growth factor 1 receptor)
- IL17RB (interleukin 17 receptor B)
- IRS2 (insulin receptor substrate 2)
- LRMDA (leucine rich melanocyte differentiation associated)
- MAP1B (microtubule associated protein 1B)
- MAP2 (microtubule associated protein 2)
- MARCHF6 (membrane associated ring-CH-type finger 6)
- MARK3 (microtubule affinity regulating kinase 3)
- MBNL1 (muscleblind like splicing regulator 1)
- MBNL2 (muscleblind like splicing regulator 2)
- MED12L (mediator complex subunit 12L)
- MRAS (muscle RAS oncogene homolog)
- MT-CO1 (mitochondrially encoded cytochrome c oxidase I)
- NDRG1 (N-myc downstream regulated 1)
- NEO1 (neogenin 1)
- NPAS2 (neuronal PAS domain protein 2)
- PALLD (palladin, cytoskeletal associated protein)
- PMP22 (peripheral myelin protein 22)
- PSAP (prosaposin)
- PTGES3 (prostaglandin E synthase 3)
- RIN2 (Ras and Rab interactor 2)
- RTN4 (reticulon 4)
- SAMD4A (sterile alpha motif domain containing 4A)
- SARAF (store-operated calcium entry associated regulatory factor)
- SASH1 (SAM and SH3 domain containing 1)
- SDC4 (syndecan 4)
- SESN1 (sestrin 1)
- SIK2 (salt inducible kinase 2)
- SIPA1L1 (signal induced proliferation associated 1 like 1)
- SLC38A2 (solute carrier family 38 member 2)
- SQSTM1 (sequestosome 1)
- SSBP2 (single stranded DNA binding protein 2)
- STAT3 (signal transducer and activator of transcription 3)
- TEAD1 (TEA domain transcription factor 1)
- TLN2 (talin 2)
- TMTC1 (transmembrane O-mannosyltransferase targeting cadherins 1)
- TPD52L1 (TPD52 like 1)
- TSC22D1 (TSC22 domain family member 1)
- UBC (ubiquitin C)
- UBE2B (ubiquitin conjugating enzyme E2 B)
- UBE2D3 (ubiquitin conjugating enzyme E2 D3)
- ZBTB16 (zinc finger and BTB domain containing 16)
- ZFAND5 (zinc finger AN1-type containing 5)

Gene list: PMC9710780-pone.0278155.s001.xlsx-Up-reg DEG-Ast
Study: PMC9710780
